Retigabine
Homo sapiens, DSigDB

Evidence: approved drug, PubChem bioassay activity

Targets (5):
- KCNQ1 (potassium voltage-gated channel subfamily Q member 1)
- KCNQ2 (potassium voltage-gated channel subfamily Q member 2)
- KCNQ3 (potassium voltage-gated channel subfamily Q member 3)
- KCNQ4 (potassium voltage-gated channel subfamily Q member 4)
- KCNQ5 (potassium voltage-gated channel subfamily Q member 5)
